GO term: nucleotidase activity
Species: Drosophila melanogaster
Database: Gene Ontology annotations
Description: Catalysis of the reaction: a nucleotide + H2O = a nucleoside + phosphate.
Identifier: GO:0008252
Parent terms: is a phosphatase activity
Child terms with annotated genes: 5'-nucleotidase activity (8); 3'-nucleotidase activity (1); 3'(2'),5'-bisphosphate nucleotidase activity (1)
Aspect: molecular function
Evidence codes: IDA direct assay

Genes annotated directly (1):
- cN-IIIB (cytosolic 5'-nucleotidase IIIB): enables, IDA PMID:24603684

Further genes annotated to more specific terms (9):
CG11050, CG11883, CG15743, CG7789, Nt5a, Nt5b, Nt5c, NT5E-2, veil
